Organism: Mus musculus (genes given as human orthologs)
Source: Harmonizome dataset MPO Gene-Phenotype Associations
Set type: phenotype
Association: gene-phenotype associations from phenotyping studies of knockout mice
Measurement: association by various assays depending on phenotype

Genes (7):
- RASA1 (RAS p21 protein activator 1)
- MUC2 (mucin 2, oligomeric mucus/gel-forming)
- MAD2L2 (mitotic arrest deficient 2 like 2)
- LEPR (leptin receptor)
- NRIP1 (nuclear receptor interacting protein 1)
- TERC (telomerase RNA component)
- TP53 (tumor protein p53)

Gene set: increased enterocyte apoptosis
increase in the timing or the number of enterocytes undergoing programmed cell death (Mammalian Phenotype Ontology, MP_0008885)
Link: http://www.informatics.jax.org/searches/Phat.cgi?id=MP:0008885
